GSK-7975A
Homo sapiens, Probes & Drugs

Targets (4):
- ORAI1 (ORAI calcium release-activated calcium modulator 1): blocker; biochemical pActivity 6.4
- ORAI2 (ORAI calcium release-activated calcium modulator 2): inhibitor; biochemical pActivity 5.84
- ORAI3 (ORAI calcium release-activated calcium modulator 3): cellular pActivity 5.4
- STIM1 (stromal interaction molecule 1): cellular pActivity 5.4
